Gene set: polytene chromosome, telomeric region (GO:0035012)
Species: Drosophila melanogaster
Database: FlyEnrichr library GO Cellular Component 2018
Set type: genes annotated to a Gene Ontology cellular component

Genes (10):
Hmr, HP4, HP6, Lhr, Rif1, Sse, Su(var)2-10, Su(var)205, ver, woc
